# Differentially expressed in perinatal stress - Rat pituitary

Organism: Homo sapiens
Source: Enrichr library Enrichr Users Contributed Lists 2020
Set type: gene lists contributed by users
Resource: https://maayanlab.cloud/Enrichr

Genes (201):
ETV1, CTDSPL2, PDE1B, MSX1, HSPB7, PSMD5, SPATA7, CACNA1G, TBX19, ADORA2A, DAPL1, AHSG, NSG1, MCL1, ACOT1, LAMTOR5, VMA21, GNRHR, PCOLCE, LRRN3, CPE, FYB2, DUOX2, SAA4, ITLN2,
LRRC74A, NTS, NPY, SRD5A2, PER2, JUND, LPL, GJB6, TUBB6, IFI44, TAC1, TPH2, CLEC2L, CARTPT, PCSK2, CFAP65, MLC1, PROCR, SART1, GALNT5, PLPP2, CXCL13, HPGD, LGALS4, CCN2,
WASHC3, CLCA1, ACTG2, IGSF21, REG1B, TMEM179, KDELR3, CD7, PLPP1, GHRHR, GPSM2, ZMAT1, TUBA4A, SPP1, MAST1, SULT1A3, AMMECR1L, SREBF2, CDH9, CREB3L1, COL18A1, AGXT2, GNAS, PLEKHF2, REG3A,
SLC5A3, P3H4, PHGR1, ZG16, ARHGAP9, FKBP10, DRD4, SORBS2, GAL, DDX23, ATP2A3, CRHBP, ANKRD34B, CALCA, CEP57, NSL1, DOCK11, PLEKHH1, SCAND1, COQ7, CHCHD10, HOMER2, SLC6A14, ADHFE1, ZCCHC9,
PFKM, REG3G, RAB3D, SESN1, KCNV1, CAMK2B, LYPD8, PPP1R14C, SLITRK6, MPV17, KIF22, PHF20, NCKAP1L, ESM1, FAM229A, SLC18A2, REG1A, SNTG2, DLK1, TPPP3, PDK4, VIL1, ALOX15, RPS9, CLCNKB,
SCARA3, AVP, GLRA2, FSHB, PBXIP1, GUCA2A, SULT1A2, SSTR2, ASS1, RGS2, PER1, GPHA2, PIGR, SLC3A1, FCER1A, ITLN1, PKIB, SLC16A1, ACOT2, ARMC8, ITGA1, TMEM130, MYBPC1, LCN2, KLF15,
ATP7A, WASHC4, HBD, HTATIP2, PLET1, SULT1A1, DPP3, LAMP5, TLE4, HBB, MS4A12, GCSH, C1QB, FKBP5, CLDN1, PCDH10, LMO3, GPC3, TMEM35A, SLC16A4, SULT1A4, GYS2, CLCNKA, KRT20, ALKBH6,
USP51, SRM, ERRFI1, RTP4, SAXO6, CREM, RNF115, F5, IL6R, SIK1, BCO1, TESC, RPL30, PHYHD1, DDX6, TMEM140, PTGDS, TFF3, B4GALT4, KDM8, METRNL, CADPS2, DEPP1, MAP2K3, SPRED2,
PNN
